Term: tissues, cell types and enzyme sources (part 1 of 4)
Species: Homo sapiens
Database: TISSUES (Jensen lab), knowledge channel; confidence from 1 to 5
Description: A structured controlled vocabulary for the source of an enzyme. It comprises terms of tissues, cell lines, cell types and cell cultures from uni- and multicellular organisms.
Identifier: BTO:0000000
Child terms with annotated genes: animal (15956); organism form (3928)
Aspect: BrendaTissueOBO

Genes annotated directly: confidence 4, UniProtKB-RC (15955):
DDX24, ENHO, TCAIM, DPAGT1, STIM1, OR8D2, MAPK7, SERPINA6, TVP23B, VPS13C, ANAPC4, ESM1, TPM2, PALMD, AMY1C, DR1, TUBG2, ANAPC13, GSG1L, CYLC1, TUBGCP2, CD8A, PLEKHG1, CLEC14A, PDK4,
ZNF420, TPPP, ASB2, SLC33A2, PAQR6, TMEM45B, SHISA3, KLHL7, SLC2A13, FXYD4, ODAM, RNASE1, EXO5, PAQR3, FZD7, NME7, DPYSL5, GPR63, MAP2, WDFY4, FBXO22, RHOXF1, HYOU1, SMIM3, ST3GAL4,
WRAP53, TMEM119, CCIN, SFTPB, GNAL, DHRS7B, EMX1, KRT80, PPP1R17, CNOT7, MIXL1, NOP14, COL9A2, RIC1, MYO5C, SEPHS2, NPAS4, PABPC4L, USP11, SYCP3, EML4, RNF103, RNF17, VMO1, MOG,
KIF1A, CYP2C19, WDR26, GNPAT, DGKI, FBXO11, GUK1, OR5C1, TCAF2, RBM15, CD3E, HARS2, SH3KBP1, PEX14, CLNS1A, NCOA6, MAN1A2, MTIF3, EPS15L1, THRSP, CEP89, MXRA5, FGFBP2, SIK2, TPM3,
NPFF, GRHL3, TMEM11, RPS16, PQBP1, KMT5A, KLF3, CATSPERG, YWHAB, PLPBP, CDH8, UBQLN4, GLRA2, PSMG2, MYF6, ARHGAP36, ADAM21, DCLK3, VEGFB, SLC9A8, MED6, PDSS2, ARHGDIA, BASP1, YRDC,
RFX5, PEX16, TLCD3A, B2M, BAIAP2L2, COX7B, ALDH6A1, SPANXC, GFRA1, WSB1, ZNF414, CALR3, DMRTC1, CIAO2A, STRBP, LCMT2, PI16, CTSA, DPH3, BCL3, WAS, ZP4, PDE7A, DMRTB1, COA7,
SNX30, ATAD2B, ZNF829, NAPA, CTNNAL1, MTRF1, SIRT3, ACE, ABHD2, LCA5, RPL27, NAMPT, EHHADH, ADNP, LLPH, SPART, ITGAX, PRKN, OR6F1, RAB29, UPK1B, DENND4C, UHMK1, MYOC, SRM,
SLC6A16, ST3GAL2, LARP4, CLTRN, DGKQ, PIEZO2, ANKRD6, DDX1, AGBL4, NDUFV1, PNLIPRP1, INPP4B, EPPK1, EMP3, MOCS1, MXD4, MTX1, GGN, NSL1, PRR16, ZNF20, AGO1, TMEM63B, TMEM115, MRO,
ABRA, NFX1, PCDHB8, KIAA0586, ST6GALNAC4, ECT2, CD69, SCNN1D, CCZ1, KCNA5, FCGR2B, CENPW, RXFP1, KLHL14, ADGRG5, CTTNBP2NL, SRSF6, USP26, TSPAN32, IST1, EIF2B1, ISOC2, MAGEA10, KIF26B, ASB18,
KRTAP19-6, ADRB1, ITM2A, RABAC1, DNAJA2, TM4SF1, INS, IFT56, CHDH, GRAP, CHTF18, LSP1, MTRR, GPATCH4, SDF4, ZSWIM1, BAG2, GLRX3, KLHL20, MRPL22, PTPA, EMILIN1, PROX2, PPP1R13L, COPS8,
RARA, NEK4, ATP2C1, LDLRAD2, ZNF557, RAPSN, LIM2, PEG10, MEF2A, ARHGAP21, PELP1, TSPAN11, ESD, A8K854_HUMAN, COL5A2, MANBAL, RFX4, IDE, PTER, SCGB3A2, CXCR5, PLA2G5, PTP4A3, TAT, TAC1,
VGF, GALNT13, GRID1, PIP4K2C, SRFBP1, MORC1, RNH1, LYPLAL1, SCML4, OR1E1, SMARCD3, PLBD1, NKX6-3, CRTAP, H7BYR5_HUMAN, GOT1L1, H3BQ75_HUMAN, DMRT2, WASF2, TGIF2LY, PLEKHA1, PTPRF, WDPCP, DRC7, RNASE10,
DOT1L, DPP8, MYO1B, CCT6A, STX11, AMOT, SGMS1, SMUG1, LGMN, DGKH, EPHA1, CLIC2, ALDH1L2, ALLC, PZP, MYBPH, NRG1, MAPRE3, APEH, SUB1, HCFC2, RNF41, FAM174A, NEURL1B, IGFBP3,
FKBP10, FANCM, CYP46A1, GPR132, TMEM184A, MX2, JMJD1C, TDRD6, ABCB9, JAKMIP1, H4C11, AKTIP, PARK7, CLOCK, TESK1, AFM, FOXN3, TMEM233, FNTB, CPLX4, HS3ST3A1, TNFSF4, SOHLH2, EGR1, ANKFY1,
LRRC8D, P2RY1, HOXB8, DCLRE1A, HOXD1, LPA, JOSD1, PXYLP1, PTPN7, TGIF2, CCL7, CRIPT, IFRD2, FADS1, PLPP2, RUNX2, EVPL, HTR6, RGPD5, DHX57, ANGPTL7, SLC38A10, XRN2, FDFT1, HS3ST4,
ORC4, VHL, RRM2B, DESI2, WDR46, FBXO6, F3, PRSS36, UCP1, CHRAC1, NXPH3, ZKSCAN8, ELMO1, THBS2, OSBPL3, RPL13, SAP30BP, GNG4, SOX14, ACTG1, DMAC2L, PRMT9, CSF2RA, HFE, TMC6,
NPPA, AGAP5, DPH1, MZF1, ARFGEF1, CRTC2, DNAJC5G, PRND, ARHGEF5, RNF20, TMEM117, SYT3, PURA, FAP, CYP4B1, NBPF12, TUBGCP4, THEM6, TAF1, CDC40, CDK2AP1, PSME4, KCNK17, CCDC61, MID2,
GEMIN7, NXF3, NPY2R, HAGH, FETUB, ZNF260, KLC1, BKGD, CCN3, APCDD1, SOX13, NUDCD2, OXSM, PRR11, TJP2, WIPF2, ATP6V1E1, CPE, IKBIP, ORAI3, CERS1, MMP2, DHFR, IGDCC3, ZNF501,
CLEC1B, PREB, SLC1A3, ADAMTS16, TMSB10, IP6K2, NCR2, PDZRN3, ANKS6, ZNF462, BRINP3, MTFR2, GPR108, RBMS2, HNRNPH3, CHML, LRP10, EIF5A, POLR3H, FYCO1, YIF1B, PASD1, TSHZ2, UBA7, ZNF689,
RAB3A, EMX2, ZNF84, ITPR2, SOX15, TEX28, CYTH2, NUMA1, KHDRBS2, ZBTB2, KLK2, GLB1, KCTD20, BMERB1, CYB561D2, DDX4, CELF6, SGSM1, FLNC, SOCS4, PAK3, B7Z8R9_HUMAN, SLC18B1, SMIM15, NAP1L2,
TNK2, SP4, GCDH, STXBP5, C1QBP, GAREM1, ASNSD1, CYLD, OXLD1, SMIM1, PEX11A, CNMD, SLC16A6, DIO3, CEP152, PCCA, MAST2, PPM1G, DIAPH3, ACP1, TENM1, MFGE8, RAB38, KIT, TMEM255A,
GCM2, RAB40A, SPATC1, MPDU1, APEX2, FHL3, SLC17A3, STEAP4, SRF, RCAN2, PGAP6, AQP7, CLCA1, PNRC2, ARRDC4, GMIP, DDI1, ZMAT4, RETN, CCK, SCARF2, ALPG, MORF4L2, PPIL4, BLVRA,
KCNJ11, MPG, SNX22, PARN, HSP90B1, EMILIN3, CYP2W1, H4C1, FCHO1, BRPF1, SERPINB4, OSGIN2, FRS2, ZNF697, SPMAP2, CD96, BMPR1A, TRNP1, BET1, FHOD3, VGLL4, TMPRSS11B, PFKM, AP1M2, TMEM141,
CATSPERD, PARP10, ZNF668, FBLN1, PLEKHM1, FLCN, DDOST, ANXA3, ACOT13, HERPUD2, ELOB, PYROXD1, ZKSCAN7, ZNF676, MIPEP, FXYD1, CCBE1, FGFRL1, CADM3, CNTN2, RGPD6, MACROD1, TIPARP, IFT140, PAPPA,
SSX3, ZNF585A, TUBB2B, DOCK4, TMEM168, GTF2E2, NLGN2, KLHL42, P2RY11, TSACC, SLC38A6, SEC16B, COMTD1, EIF2S1, IL20RB, ADCYAP1R1, STXBP5L, HIGD2B, CAMK2B, SBNO2, IQCE, GUCA2B, LONRF3, CCDC85C, DACT3,
UQCRC2, NAPG, TREM1, PROS1, MT-ND4L, PDE1C, SH2D1A, H2AC13, CACNA1H, GALR2, LBR, PGRMC2, NACC2, ULK1, CAPN10, HAO2, CXCR2, ANKMY1, SMR3B, AARS2, SH3PXD2A, TMEM18, ITK, EIF2S3B, PGA4,
ITGB2, SNX9, TINAGL1, RLF, SWSAP1, NODAL, MSX2, BRCA1, FANCF, RAP2B, FKBP14, KLK8, HSF5, PSMD8, TCEAL8, CYSRT1, OR13A1, ACYP2, MOB2, PLD3, RTN4, UTP18, NFKB2, MIB2, UBE2Q1,
LDHAL6A, APOE, NDUFAF6, OR2L13, ADAM18, FER1L6, FAR1, AFAP1L1, REM1, NEUROD1, DISC1, FGFR3, STON2, LAMA1, SCRG1, NIP7, RRP36, SIAE, FBP2, TMEM105, ZDHHC23, SERPINB3, ATP6V0D1, MPP3, STEAP1,
IQCB1, DOLK, MAGEL2, CYP4Z1, GPS2, SH3BP5, NDUFB7, LIPC, MFN1, CERS3, SLC25A27, RNF149, SUMF2, PABPN1, VEGFA, DMGDH, EDNRB, ITIH5, XRCC5, AP1G2, RFX1, LMNA, GBGT1, ADAM22, ETFA,
CTBP2, PLIN4, IAH1, NME6, DSCC1, B4DKV0_HUMAN, KNCN, ODF2L, MCUB, EFHD2, IGSF11, MYO18B, ASCL1, FSCB, SNX4, GJC2, USP25, CLPB, RNF144A, APOBEC3H, NCDN, SPAG5, RIMBP2, LAMB2, ZIC3,
RRP7A, WNT8B, MT-ND1, TMEM138, H2AC25, STAT4, MTERF1, CRB2, ERVMER34-1, PRAC1, NTN1, PRMT8, OSR1, SYDE1, FBXL3, OCIAD2, LIN7B, ACACB, MAPT, OR51B5, ZNF726, WAC, PPIF, SPSB1, IPO7,
NUP205, PKD2L1, M6PR, NEGR1, CSPG5, A1A525_HUMAN, MMAA, TRIB1, SEC14L4, CNOT9, ZDHHC5, SMARCC2, MAP4K3, SV2B, CTRB1, P4HB, C4BPB, APOA4, PTGIR, ADAD2, RBM5, RPL17, C17orf67, GAB1, P4HA2,
SH2D5, SNX27, TRIM45, CNGA4, TINAG, SRRM2, ARSI, TNFRSF11B, UFSP2, TBX3, WDR70, LMAN2, SCIMP, SLC22A16, DPP10, MRPL57, TOMM20, MYH1, GALNT8, ZACN, SNAPC2, PDCL, FIS1, CRISPLD1, KLHL2,
UBE2D1, ITIH2, POP4, PLA2G4A, CKM, TAF11, LSM14A, REXO1L1P, DCP2, KLHL3, HINFP, TTPAL, MBOAT2, SSBP3, ZC3H10, SLC30A2, MYL5, SPIRE1, UNKL, NDUFB9, CHSY1, TEX35, LIX1, PPFIA1, LAMA2,
CALR, PXT1, PTDSS1, EDN1, AKAP4, LHX9, IL9, SENP8, PRPF19, ALPK3, IFNA7, KIRREL1, CTPS1, TMBIM6, PARVG, KRTAP11-1, PLCL2, ZNF446, DNM3, SULT1C2, PSG9, PRKAR1A, IHO1, DRAP1, POP7,
CST9L, AADAC, PDCD11, LCN1, YIPF6, SNIP1, IQUB, OTUD7A, EAF1, MBNL3, ARL5A, CDKN1B, TMEM64, S100A16, CELF2, CAMLG, ZNF442, DNAJB5, BDKRB1, POC1B, USP9Y, INSM2, EIF2A, RPL26, ZNF496,
PRKAA1, PNISR, BRK1, FLG, CCDC30, ZNF451, BARX1, REG1A, ZFP64, RAP1GAP2, EXD2, EFCC1, ZNF677, SLC16A11, RGS13, RANBP1, SAMSN1, IL23A, HGD, KSR2, CBLIF, ADM2, KIF17, DEFB105B, WNT10A,
BAMBI, PSMC2, ZNF561, POLA2, KIFBP, SAC3D1, ANKRD54, TAF8, KANSL3, SLC12A5, ARHGEF38, JADE1, LY6H, ASCC3, AMT, TFDP2, RASSF8, CCR3, MGAT5, TACC1, CTCFL, AK3, KRAS, SIAH2, SCYL1,
COL21A1, GABRP, CST8, ANO3, SLC18A3, NEDD9, TRAF3IP3, PPIL1, TAB3, SYMPK, OSBPL9, SPATA22, PHLDA2, CHMP4A, MDN1, APLN, RPLP0, ZFYVE26, REG4, PSMD6, KCTD1, KRT1, FMO4, TUBA1B, NCK2,
MACO1, PENK, PTN, CLCN4, PRPF8, RNF167, TXNDC8, HIKESHI, GTF2I, PAFAH1B1, STRA6, ATG101, ARMCX2, NOP10, PSD4, C11orf24, SPANXA2, B4GALT3, TTC23L, DDX27, GRIA2, DFFA, KRTAP5-1, SLC25A4, CREBZF,
NAA60, ALDH3A1, ARL17B, POLDIP3, ACTL9, TIPE2, SRR, BPNT2, RECQL5, EIF1, TEKT5, ASNS, ARID1B, CDH26, PRTN3, THNSL2, PSMG1, EYA4, KRTAP19-4, ZNF768, TBKBP1, POLR1E, CRYZL1, UNC5C, LRSAM1,
RGPD4, APC2, SERTM1, KRT31, EPCAM, HTR2C, OSTN, SUPT20H, MAPK8IP2, VARS1, GRB14, PXDC1, FAM81B, SEPTIN1, GCNT1, GDPD5, DEFB103B, TMCC2, NAA11, ANXA8L1, DHX33, SLC35F3, XRCC4, GH1, CHPF,
ZBTB5, ZNF45, ARFIP1, ITPKA, ARMC7, POFUT4, TTLL2, RAB32, SEC24C, TNFRSF21, H2AC12, NRIP2, SLC27A5, INO80D, BCL2L2-PABPN1, FXYD7, SCYL2, SERPINC1, AOAH, ECE1, YIPF3, AHNAK2, SRRT, NR2E1, OR7A10,
RPL23A, ODF2, ADAM7, ATP7A, SLC48A1, TEX13A, TMEM100, UBE2NL, SLC35F1, FIBP, TBL3, RXFP3, IL4I1, SYTL1, SLC19A3, PRKCSH, DZIP1L, SMARCA5, MYL12A, IL6, UTP3, PYGM, CSRNP3, QSOX2, NKX3-1,
THNSL1, SCN5A, APEX1, HHIPL2, FDCSP, EPC2, PLGRKT, SIT1, ZNF226, RAB9A, SAA1, TULP3, TMEM234, CLDN17, ABCC3, ZKSCAN4, ZNF254, EDC3, NECAP2, RNASEK, PSME3, GLG1, COPS7A, SRD5A3, ASPSCR1,
LRRN2, KRTDAP, DIPK2A, TRAK1, OR5H14, PAX2, SYN3, NUP153, CDON, CABP2, BAGE5, SYCP2, IPO8, FBXO4, TBC1D12, ATG7, GRHPR, AHRR, ENDOG, CCDC59, AK4, TMPRSS13, WDR82, SLC38A12, DNAH2,
FBL, CTLA4, LOXL4, MMD2, PREP, LRRC18, NYAP1, IFIT5, CDCA7, CBLN2, ANKEF1, RBBP8NL, PLAT, NUP37, UNC13B, NABP2, ACTR3B, RMND1, METTL22, LUM, CKAP4, GOLGA8G, ALKBH1, S100A7A, FES,
RNF5, ZNF215, ABCD4, DISP2, DIO1, CPN1, NIF3L1, NUP42, SUV39H2, ACOT11, FUBP1, UQCR10, CCDC167, SLC9A6, CLTA, LPAR4, MUC19, SLC26A3, CFAP74, MAFG, SEC22A, PDK3, CASKIN2, MED30, DUOXA2,
MMACHC, ZNF34, COPS7B, FNIP2, TEAD4, KAT2A, KDR, FHOD1, CALU, ZBP1, RXRG, SF3B3, OR52D1, GPS1, TAF9, ENTPD7, CAMTA2, SPATA32, PRKCI, CLUL1, NAALADL2, KCNN4, SPAG8, GLT1D1, SGO1,
IRAK3, CARD6, ADCY10, SMARCC1, ASMT, AHCYL2, MST1L, CMTM2, TKTL2, POPDC1, ISLR, CFHR4, LIG1, H3BML4_HUMAN, C5orf15, PPM1M, DALRD3, BCAM, GPX5, CLK1, DDX18, PSTPIP2, GTPBP1, LIPF, CD52,
FSTL1, TECPR1, ACER2, GPR61, CHST1, GTF2H2, TEX11, POU6F2, SPTSSA, GLTPD2, BCOR, LSR, VSX1, CYP27A1, RANBP6, LIAS, POLG2, LSG1, ATG4B, DUSP3, ELP5, LINC02905, SARM1, DNAAF10, TBC1D3B,
RNF148, SCAMP5, TSEN54, QPCTL, NXF5, ASB13, TMEM98, APOD, EN2, BORCS8, SHISA9, LARP4B, ULK3, CNGB1, ATP5F1B, PHF14, GRTP1, ELOA, THSD1, COPG1, CELSR1, PPP1R26, TMOD3, SLC6A13, MAU2,
RELB, EHD2, ZNF681, SLC20A2, CES4A, GNGT2, NIFK, RORA, IDNK, FAAP20, EIF1AD, KRT6C, CYP11B2, CCDC174, REEP5, ITGA4, GALNT11, SPEF2, GALNT3, I3L1I5_HUMAN, TAGLN, MFRP, LRP3, EYA1, MYO1G,
DRC11, MTRF1L, PKD1L2, SSX5, CCNQ, CD58, LOXL3, SPECC1L, STATH, TRAF6, IL2RB, PCDHA3, PPP4R2, MAVS, THEM5, TAL1, SCG3, ADPRH, CEBPB, ZNF672, ARFGEF3, MTHFS, SAMHD1, PSMD14, RBPMS,
CMPK1, ZNF436, MTX3, PEX26, UBXN7, SERF1A, NLK, KCNA3, WAPL, SPATA16, MSH3, EIF2AK1, UPP1, H3-3B, COX6B1, PMS2, ZFP69, MYO7B, GOSR1, SCYL3, LAYN, AIF1, TSLIG3A, ATAD1, ACADVL,
AOC1, EPHB3, TCEAL2, CYP20A1, PARVA, SLC22A7, OR4D1, THBS4, FASTKD5, TUBGCP5, IFNG, PSMD12, MTREX, FEM1A, DNAJB8, TRIM3, OR10J5, GNAT2, PSG2, CPXM1, PLAUR, TCEAL4, FEN1, PBXIP1, DNAJC10,
NEBL, AWAT1, TTC21B, TRIM60, FRMD8, PSTK, ZNF454, HLTF, CHCHD5, OVOL2, GAS2, MAOA, GOLM1, FBXO39, ADAMTS7, HACE1, NT5M, TMUB2, NMD3, TP53I11, RFC5, YTHDF2, MRPL30, NDC1, GRM1,
TEF, ADAM28, ZNF365, ZNF843, NCS1, FAHD1, CRMP1, TDO2, RBM12B, LYVE1, EIF1AY, PDE6G, POGLUT2, TMEM204, MTG2, FGF18, ST8SIA1, IRF7, PTGER3, FANCL, GADD45A, TIMM8A, MAP2K1, AGBL3, MTURN,
CFAP298, EHD3, CHCHD6, APOC1, TNFRSF17, RPL30, PTPN21, TESK2, E9PPC7_HUMAN, LAMP1, CRNKL1, FOXN4, COQ2, KIRREL2, CFAP54, LEPROT, ELSPBP1, UTS2B, LPO, PRF1, HAUS6, H1-2, GNPDA1, RPH3A, NBL1,
TBC1D8, ATP4B, WDR83, FARP2, C7, NRBP1, RNF24, TRIM41, TRPM6, CCND1, FOXN1, PLA2G4D, ZSCAN2, PAFAH1B3, CDKN1C, OARD1, CYP39A1, RPL31, NR2F6, RBM33, SMIM43, CCT8, VPS37C, KIF26A, PLAGL1,
RABGAP1, CLDND1, UBA52, CLCN7, GZF1, SGIP1, OSMR, PAWR, RAB26, H3BPM9_HUMAN, OR9A4, DCST1, TSC22D4, BEND7, CDH22, SLC24A2, SLC39A6, HEY1, TENM4, GATC, ESRRA, SULT2B1, ROMO1, INSL4, FCN1,
TOPAZ1, SUCO, NGDN, TMIGD2, SENP5, HSD17B3, CFAP58, MYL4, RAB40C, CPT1A, ZNF670, TNFRSF14, AGBL2, RPL32, HMG20A, CMIP, DPEP3, CTNNA2, ELAVL4, NCOA5, ZNF792, PEG3, EXOC3-AS1, TMEM140, PCDH20,
CYP2B6, NAT10, PLTP, SACM1L, HIC1, TPO, ECD, GALNT15, STPG1, GPR139, SACK1H, RHOJ, PACSIN2, PNPLA7, CENPT, FRAT1, NUP107, PRORP, SPANXB1, SMCHD1, TRIO, SERGEF, HSPA12A, NOB1, SMOC1,
TYRP1, UTP4, H2AC17, CNGA1, KEAP1, SNX21, CPO, TMEM97, FLVCR1, ZFP37, DCSTAMP, STAU1, PHLDB3, PPIA, MYO19, DNAAF11, SATB1, EPB42, GRM8, ADAMTS8, EMSY, PHOX2B, CDC42BPA, TM2D3, CLEC7A,
GET3, COX8A, ASF1B, HGSNAT, MAP3K6, THAP3, COL11A1, MBNL2, STAG3, KRT5, DBNL, NFATC2, SH2D3C, ST3GAL3, COX5A, RBSN, DENND1C, KYNU, INTS10, IPMK, SLC4A7, RRP12, COL4A4, GPC1, CFH,
COLGALT2, ATF7, KRTAP4-9, EXOC6B, DBI, FCGR2A, YME1L1, TEFM, SCTR, DMRT1, CCDC86, SLC16A10, CIDEC, IL6R, H4C14, OSTM1, AKIRIN2, ALDH1A3, TEX264, MAEL, HPS1, WRAP73, CHN1, TSNAX, SH3RF3,
KCNJ6, ANKHD1, DPCD, GRIA1, GSTA1, SLC38A11, PRIM1, CCDC15, SDSL, POLR3B, CD4, UVSSA, TREH, CHTF8, MORC4, RFK, NICN1, MTPAP, RGS7BP, PYCR1, KAT14, FGF8, SDK2, PLXNA4, KISS1R,
PHF5A, EFNB3, PPP1R15B, AKAP9, TNPO3, RTKN2, NAA30, UBE3A, NDUFB1, ETNPPL, WFDC1, GRIK5, FAM168B, UQCC1, FGB, PIK3IP1, RAB12, PDCD2L, SEMA3E, AK1, TGFBR1, DRAXIN, OCM, ITPR3, MUM1,
ZNF559, RPL37, SNX5, GLUL, ZNF766, NKX2-3, C1QTNF8, PKHD1L1, EBAG9, KRTAP12-2, MCM3, RIPOR2, CES2, UTRN, IQGAP2, MARCHF10, SORCS2, RNF113A, RNF25, PPL, HMGN1, CDKN2C, HAMP, CD300E, PCDHGA8,
LPGAT1, COX6B2, ASB7, ZNF213, PPARD, MLST8, KDM7A, OVGP1, HIVEP1, AP3D1, DYRK1B, WDR72, FAM120B, ERI2, GPX8, PRSS57, PNPLA3, ABCA12, KL, H2BC5, OR5B2, CYTH4, ARL2, SLC6A17, ST8SIA5,
CYB5R1, PMCH, NEK8, HR, BLTP1, AMHR2, KNSTRN, PHF21B, DDX42, GGTLC2, SPRYD4, GUCA1A, MKLN1, SLC35B3, LATS1, RGS4, CDH18, LMTK3, RBIS, PCBP1, CAMTA1, TBC1D3C, SON, ARL8B, ERCC8,
PLXND1, CHST3, SNAPC3, ERC1, HOXA1, ITPK1, HIF1AN, CHTOP, RAB27A, NAB2, COL8A1, DEFA1, SLC33A1, RFLNB, ABCC6, SUN5, MYRF, AACS, MTBP, REST, SCAPER, KLF13, ZNF680, GFM1, NDP,
SPEM1, ITGB5, MUC3A, CCNL2, ARPC3, HTRA3, KCTD7, ZNF688, COL15A1, HMCN2, PIR, CLDND2, FUCA2, ARMC3, CIRBP, AREG, BCL2L1, NENF, FBXW9, CDK4, CDKN2A, ERBB3, NUP98, KANSL1L, DYNLT3,
HS6ST3, SERPINE2, RBM28, KCTD18, RASA1, ZYX, SLC25A5, HS6ST2, CDK6, CADM1, RALGPS2, SNX11, HP1BP3, GGT5, GGTLC1, POU2AF3, H2AJ, OXSR1, PRRG3, EPM2A, DSC1, ARHGAP25, ISG20, EIF2S3, CADM4,
TPR, DIAPH1, SLC17A4, PLSCR4, TMEM44, CD300C, PML, KRTAP20-2, MZB1, COL5A1, PLBD2, NCOA7, SOX18, ACTR8, C1QTNF2, YIF1A, PDE4DIP, LEPROTL1, PPP6R2, SLCO2B1, GOLGA1, SLC2A8, COL13A1, PLAG1, AKAP7,
NUDT5, PPP6C, AGTPBP1, F8WCA3_HUMAN, ANGPT1, RASA2, CCL3L1, S100P, KRTAP4-8, CFAP184, PLG, DMXL2, CENPK, NR5A2, DGCR6, TOLLIP, RUFY3, AFG3L2, E5RJD5_HUMAN, C3orf52, TRMT10B, TDRD7, PGK2, MIER3, NRG3,
TIPRL, COQ10A, PLCD3, TACR3, ELF1, COL16A1, DNAAF2, S100A11, PCMTD1, CCS, LYST, GCM1, SGSM2, MRTO4, IGF1R, PLCG1, H2AC15, TRIM16, MYOZ2, PGR, AGR3, BBC3, CIP2A, FSCN1, AMZ2,
NFKBIZ, ZFYVE27, TMEM116, GTF3C3, PLGLB2, DAZAP1, CCL25, B3GNT5, TMEM79, PINLYP, CXCR1, AHSA1, SLC17A1, GEN1, DOLPP1, ANO1, RAB42, VRK3, GHR, KCND3, MNX1, NAP1L4, CCR8, ZNF24, SLC39A1,
GSTA3, CARMIL3, APOL2, PPIB, STK24, NDUFB3, TMEM123, CEP162, MED31, MINDY1, PLCH1, IRX4, TMEM132E, LIN7A, RER1, OR10C1, DNAJB14, CLPP, HADHB, MEDAG, DSP, NEUROG2, ZNF614, DPT, PCID2,
ATP8A1, EXOSC1, ZNF730, DEFA1B, TRIM58, WBP2, SLC17A2, TBR1, LGALS7, TIGD5, PFKFB3, TYROBP, TTL, HYPK, ADGRG7, RNF128, GGCX, FOXE3, YY2, ZDBF2, PTPRS, PPP4R4, CYP7B1, SH3GL2, IMPDH1,
GRIP1, CDC23, FGGY, CYP2F1, ATP5ME, PCDHGA2, LRFN3, PTK6, SMPD1, MRPL10, SLA, FTHL17, SPATA4, SLC23A1, THUMPD1, CEP85L, PTCRA, NDUFAF2, PPP1R12A, C9orf57, HCLS1, SIGLEC7, DUSP28, GINS4, MAP1S,
JAG1, POLN, JUN, SKIC8, RPA2, ZNF552, CGB3, BPTF, SCN10A, GPR107, DEFB103A, RARB, OR5K1, CDK5R1, KLK10, VPS13A, AEBP2, HTR7, ACADS, ANAPC1, C9orf72, PGA5, UGT1A3, MMP10, ZCCHC3,
NT5E, HYCC2, CCDC9, MYLIP, SPARC, MAPDA, RICTOR, BPNT1, GPR161, SYP, LUC7L3, GRM7, OS9, GABRB3, RGL4, BCAT1, WASHC4, RAMAC, CMTM6, SLC26A2, IL10RB, SRA1, RREB1, NTF3, RNF145,
PCDHB1, TSPAN5, TMEM160, TMEM259, FRMD6, SNAPC1, CD47, MSLN, SNCB, OOSP2, CDK18, DHX38, COPS3, INO80, GBP4, LRRTM3, CCDC107, TCAF1, TMEM237, CSHL1, EDF1, TANC2, EEF1G, MPPE1, SLC7A3,
AUNIP, PHF7, TEP1, USP9X, SENP1, KPNB1, NUAK1, EFNB2, NDUFA11, PKP4, RYR3, CLIP3, CYFIP2, PACSIN3, SPCS1, ITPA, PRRT2, MMAB, PRKCA, CHEK1, PPP2R1B, SUCLG2, GPR135, CEND1, YTHDF1,
MRPL45, EFCAB10, DNALI1, TSPAN31, NCAPG2, ATP6V1F, TPRA1, KCNA10, MYH3, PCM1, CSNK2A2, RNF112, TMEM201, DAO, PRMT3, BBS2, GADD45G, KNOP1, FGF2, MMP21, FAAH2, LRRN4CL, RPRML, MEX3B, CALHM3,
MC5R, ANK2, PEX13, OSTF1, KLRK1, BTLA, MTA3, EPB41L2, TAF1D, ACBD6, TLCD5, CSF1, CERCAM, TNPO1, RPL39L, MYOZ3, TRMT2A, OSBPL2, MIR9-1HG, BCAT2, SP140, PXN, A2ABN6_HUMAN, PCBD1, PGM2,
KIF3A, SIX4, AREL1, SLC2A3, SENP2, OTUB1, SYNE4, ZNF408, MELK, KCTD5, CDKN2D, NOL10, OSGIN1, WNK1, ZNHIT1, OLFML3, TTC14, PDPN, DMKN, IRF5, TMEM63A, SNRNP35, EFCAB6, FEZF1, NIPSNAP1,
BMX, CHRNA5, ZNF395, HMGN3, OXR1, CHRND, HSPG2, GBF1, TM2D1, PCDH18, MYH7, IFT43, ZNF562, RGS5, COX6A1, BOD1L2, HIVEP2, TRMT10C, SUSD4, F7, IRF8, ZNF831, CRYGA, SLC1A6, IER2,
GPI, PTGFR, FAM86B1, USP18, GPSM2, KRT16, ABAT, UBE2S, ESYT3, PDE7B, HBP1, SPATA21, F2RL3, NBEAL1, AHI1, SC5D, UCHL1, ADAMTS18, CHMP7, EHBP1, ENOX1, RAB27B, PLEKHN1, KHDC3L, MSANTD4,
CZIB, OTX2, B4GALNT1, ENTPD6, YEATS2, CNOT6, ATRNL1, ECI2, GPR62, OXGR1, KCNE1, LRRCC1, BANP, SYCP1, DMTF1, ANO6, NDUFC2, SATB2, R3HDM1, PYCR3, MORC2, CAVIN1, NRBP2, RUSC2, NCOA2,
XPNPEP1, FZD4, TMEM185A, DHH, COG7, DPH2, CEACAM6, LZIC, FLYWCH2, EHBP1L1, CHID1, SLC51B, INMT, MYBPC3, PHF23, NDUFA12, UGT1A4, TTLL12, PES1, ARL10, NPPB, SHMT2, PCDHA10, CALM2, SERF1B,
TARS1, NEIL3, RPL6, KIF6, OLIG3, GYS1, ZNF514, KIF1C, ACAT2, NR1D1, PCDHGA7, TWF2, OSBPL5, TNNT1, TXNDC2, PAK4, MYBBP1A, MARCKS, PRSS8, UGT2B15, SNAI1, NRSN1, AQP11, OR5A2, SNX32,
FSHR, SUSD2, CD209, PI4K2A, APPL2, GML, PALM3, ZMYND15, TFAP2A, PPCS, VMA22, SLC38A5, ZNF708, TANK, MOAP1, POLR2E, RPP30, MED22, OR2S2, HDGFL2, POLH, UNC5B, IWS1, ADCY8, HOXC10,
GALNT17, SMIM24, SLC31A2, VAV2, NOL6, CHST6, KCNH7, PEX11G, INHBA, FBXO9, ZSWIM6, PARL, DTD2, TCN1, KRT15, PHKB, PPP1R42, UNC80, GRHL1, FUT8, PITPNM3, CYFIP1, CMC1, HK2, BCS1L,
SMPDL3A, FBXO21, BLOC1S2, NUFIP2, FAM3B, EPM2AIP1, TBC1D3G, PRKCD, NEDD4, RAB6C, RBM18, DRC4, NPHS2, RBBP6, AATF, TXNDC12, NDUFA2, PCYOX1, KRTAP3-2, COX7B2, MGAT3, SIKE1, RPS20, SDE2, WDR62,
HAUS7, SSC5D, SBNO1, HNMT, TMSB4X, CDKL2, SGMS2, TFCP2, PEMT, GATA6, DNAJC5B, CAMKK1, RTKN, PRDM5, CSF1R, BCL11A, FOLR3, HCFC1, RECQL, STUB1, GOLGA2, F2RL1, SVOP, FPR2, MRPL49,
KCTD19, EGR3, EFHD1, CD83, RIN1, CACNG5, KRTAP26-1, ABCB10, FAM220A, ERAL1, UBL4A, CLDN14, PIAS1, MAG, ZNF827, SYPL1, VWA5A, HSD17B13, RAB43, G6PC3, DNAJC19, TST, NMNAT1, RPS24, PPRC1,
EBF4, UBN1, ATG14, APBB2, AQP8, HYLS1, DDX59, MRPL4, TRIM2, RTRAF, PCK1, LRRC3B, STX12, ME1, KCNJ5, PLXNA1, HCN3, LSM11, PCDHGB1, HNF1B, LSS, ANO10, RRN3, GAL3ST1, LDAH,
GBE1, SF3A2, SAAL1, SYCE1, FXYD2, FAHD2B, TCEA3, TES, ZNHIT6, DDO, TMEM167A, EIF4G2, CD9, KDM5C, RAPGEF1, UGT2B10, BSPRY, DONSON, HTN3, MYL9, GATAD1, UCK2, LRRC8E, WDR73, MLX,
NUP50, PPAT, POLL, RALGDS, KRTAP13-1, ZNF350, HIVEP3, ERG, UTP14A, H1-7, DGKD, MAPKBP1, ATP5MC2, NOA1, ASB8, IDS, RUVBL2, MT-CYB, NTSR2, GNG11, CEP63, ASH1L, CD80, MBOAT1, ZNF510,
SH3BGRL, NRG4, DCAF1, DYNC1LI1, PDE6C, DHPS, MEGF9, SNX20, HNRNPU, DFFB, DDIAS, ZNF714, HYCC1, ORC3, KRTAP9-9, ZNF738, CPPED1, AAMP, TBC1D21, RAC2, CDKN2B, KCNF1, TMEM207, FAM209B, SOSTDC1,
SORBS1, FBLN2, C1QA, U2AF2, SNTB1, SBSPON, TRA2A, IRF2BPL, ANG, MAPKAPK5, TRAP1, CCT5, SART3, VEGFC, NOMO1, KRABD1, SOX11, AGL, EPHX3, EPC1, SUPT6H, DDIT4L, GTSF1, DVL2, SPDYE3,
KRTAP22-2, ANKRD34B, IDH2, EGF, EPPIN-WFDC6, DCLK1, SLC5A7, CBFA2T3, BLVRB, APC, KRT23, MACROH2A2, CCM2L, IFFO2, EPYC, MCU, GUCY2D, BMP10, ARSD, CMYA5, MICALL2, ZNF248, CCDC38, INTS8, MYH8,
CALML4, TACO1, BACC1, KLHDC8B, HELB, CCDC77, TXLNG, TCEA2, GKAP1, STAG1, ST8SIA4, RPS19, CEP43, MAN2B2, CACNG6, MSS51, CNPY4, P4HA3, ABHD1, APOC3, TBK1, NECAP1, NAF1, PCOLCE, EDA,
KLRG2, AZI2, ATP6V1E2, KLF11, THAP1, MAP3K19, PDLIM1, GAA, FRMD3, SLC16A1, OR1K1, RELL1, KLF16, ZNF835, NTM, ACSBG2, GKN2, TMEM108, CXCL6, UBE2L3, PKDCC, WFS1, SUN2, KCNK9, B3GNT3,
UBE2Q2, REG3A, SMAD2, LRP2, SLC68A1, GPN2, APOBEC2, SLC27A3, SLC5A4, NUMBL, MT1M, UCHL3, TCAP, PTPRO, ACKR5, PDLIM2, ABHD8, TTI1, MIB1, RHCG, HCFC1R1, RAB21, RAD23B, APBB3, TONSL,
TMEM39B, CUX1, ALK, PLPP1, SMCO3, CXCL5, TNIP1, UGT2B17, DNAI1, OR52N5, LIMS1, GBP7, HSF2BP, MTG1, MMP11, INHA, MAGEB18, APTX, KCNJ15, ATP2B1, REEP1, RNF13, RFPL1, LINGO2, MCM10,
NEIL2, ZNF18, DCTPP1, CHAMP1, TMEM74B, ANAPC7, GLE1, FAM13B, KRT2, AP4B1, MTRNR2L2, MYL2, BST2, ZNF460, PTPRE, TMEM156, RNF122, RNASEH2C, UBFD1, ZFYVE28, NPY4R, ACKR3, DDRGK1, LACRT, PCDH10,
ISCU, ARHGEF4, TMX1, TFB2M, UNC13A, INPP1, ATP7B, SUGP2, PDS5B, ADH1B, BAIAP2, PPDPF, RBMY1A1, LOXHD1, TMEM250, DPP6, IGLL1, UPK3A, ADA2, SPX, LNPEP, POGLUT1, MANF, BGN, ABITRAM,
USP12, PKD1L1-AS1, DBP, PDE4C, CADM2, TLN1, ACAT1, TUSC2, RTEL1, COX19, MUC6, ABL2, TLR2, CEMIP, OGFOD1, USE1, CERS5, FBF1, ZNF266, KCNN2, ZSCAN32, SMC4, ALB, PCDH8, EP400,
BMF, SLC10A6, TYRO3, OGFOD2, SMARCA4, CTC1, STC2, NELFA, OTX1, HTR2B, APCDD1L, HCST, DDX41, ADAMTS14, PLOD1, ZCCHC10, ADH1A, PLCD1, SCGB2A1, VIM, DNMT3B, RXRB, TP73, ZNF732, ZDHHC24,
SLC12A4, PFN4, SPAG16, MRPL54, YQ013_HUMAN, TOMM40L, ARHGAP6, FNBP1L, RANGRF, COG3, DNAH3, PANK2, COPE, AURKB, PHB2, CPNE3, HOXB13, YPEL3, SPTLC2, CSNK1A1L, DSG3, TRMT44, PVR, SLC25A24, HEATR1,
CDCA8, PADI2, FDPS, BID, COG2, ZNF548, VMP1, SLC25A37, PDGFB, TSHZ3, CBS, ABLIM2, LRRC52, SHQ1, MPP4, ZSCAN20, CMTM1, TSSK2, ZNF181, WARS2, IDH3B, BAAT, PLAAT3, NAGA, MAST3,
DLAT, MEN1, RSRC1, TRH, SPOUT1, IRF4, TRIP4, SLC25A18, NADK, MEP1B, MTTP, SLC24A5, ZNF678, SERINC3, MALSU1, ERLEC1, POLD4, IGSF1, GCGR, RNMT, SCGB3A1, JUP, PCDH15, TNNI3K, C1S,
FLOT2, MRFAP1L1, MRPS22, DPP3, CD5, SAYSD1, DOCK9, DOK1, MRE11, CERS6, CACNG3, METTL15, KLHL36, PIK3R3, TBC1D2B, BCL2L15, MLPH, CDC5L, RAP1GDS1, PPP1R1B, MUTYH, ADAM12, ARAF, LETM2, RHCE,
GTF3C1, NUCLEOLIN, PWWP3B, PTPRCAP, B3GALT1, HYAL4, NLGN4X, DEFB123, CACNA2D2, ERMP1, CP, SLC15A1, COL6A5, PCDHB6, MS4A5, ZNF384, WASH6P, TTLL1, ELAVL3, PER1, HEY2, RSPH4A, RYR1, WHRN, CRY1,
GM2A, NDUFA1, GSK3B, MPC1, EIF4EBP3, ASB14, IFT88, GCNT2, FRMPD1, CTU2, MBD1, FOLR1, HLA-C, CDKL1, SLC35F6, XKR3, TMEM95, SLK, RARS2, PABPC1, ACAD10, CMC2, MT1F, LANCL2, TEX19,
DAB1, TMEM127, SPTBN2, SEH1L, HBS1L, GFRA4, RAET1E, MAGEA2, CPLANE1, STRIP1, ACSBG1, OR1C1, CSTF1, PRM1, A1BG, ZNF576, ATP8A2, CCND3, CARMIL2, RNASE7, CHLSN, CHCHD1, ZC4H2, RPL28, MED1,
PSMA3, GJA9, PIM2, PLA2G1B, NOM1, ARL3, TACC3, TAPT1, TPRG1, RHOBTB3, VMA12, GRB7, LASP1, IL27, FKBP15, RPH3AL, HOXD4, RHOD, SAPCD2, ZNF627, PPARGC1B, FAM8A1, GPR179, MTARC1, ZNF25,
SOX9, IL36RN, RNF8, ARL6IP6, NDST4, ZFP41, EIF5, C17orf78, NXPE1, ERCC2, TICRR, CEP295, LGR4, TIMP2, SGPP2, ADGRF5, CDK11B, DBH, PDXDC1, KCNE4, MPEG1, GPR6, PRELID3B, RARG, THBS3,
PPP2R2D, ZFHX4, CSMD2, CNRIP1, TUBA4A, FAM111A, VAMP5, PPP2R3A, SLC5A12, GYPE, PDHB, MTF2, XRN1, RRS1, TNNI3, TNFAIP3, CH25H, FAU, CCDC8, CRYGB, CAPS, SLC9B2, RFC1, TRIM17, ZNF771,
FRMPD2, FKBPL, MCTP1, CLYBL, KRT10-AS1, GNB1L, ATP5MK, GTF2IRD2, SYS1, ARHGEF19, RUNX3, BCAR1, ATXN3, RBM48, MON1A, PCDH12, ECPAS, ZC3H6, SYT10, PITPNM1, TNP1, PFKFB2, STRA13, SKA1, TK1,
GPC4, CHRNB2, LAMTOR1, WDR35, WBP4, SRRM4, SLC1A2, CEP76, SNX8, ARL6, PAN2, TMEM245, ARF5, SERPINB10, TAS2R50, HDAC11, ERLN, NDUFA6, ZNF525, C6orf120, RDH11, DNAJC9, ZBTB42, BCLAF3, TMEM239,
CCR6, PRPF40A, ELAPOR1, HDHD5, RPL24, SLC19A2, CTSW, SAFB, PIRT, RUVBL1, SPRR1B, PAICS, CFC1, ARID4B, RGS2, LAMP2, IFI27, FGL1, SPINK1, DNAAF19, NUP155, GRPEL2, TAFA1, PRADC1, CLDN15,
ZSCAN4, PLA2G2D, PSG11, METTL3, UBAP2, SHKBP1, BMAL2, PLA2G7, STK40, ZPBP2, MSL2, CD48, RAB3GAP2, MS4A3, TP53INP1, RASL11B, PCDHAC1, NAP1L6P, ZNF541, VEGFD, LIMD1, BBIP1, ARHGEF10L, IFITM2, SLC35E2A,
CXCL2, SCG5, BANF2, PSEN1, NDUFB5, ARHGAP35, PALLD, GNLY, FBN1, CCNA1, DEPDC1B, GAR1, LRRK2, LEMD2, DAG1, NEMF, BEX1, PNPLA1, METTL21A, CHFR, MAX, CTNS, HADH, POLR3G, CREB3L3,
LDLRAP1, ZNF540, MRPL37, ZMYM3, ZNF628, GCKR, TM9SF4, CD163L1, NTPCR, RPL11, ARHGAP42, ANKRD12, RALA, DCD, SPN, ACP2, TSN, RSBN1, CAPN8, LPAR6, GZMH, SMG6, PIGV, TMEM273, HEPN1,
NUDC, LDLRAD4, PSG6, IDH1, PRSS35, ATXN2L, TPPP2, BRINP1, ZNF100, RAB18, SHCBP1, MCM6, ABCD1, CCDC93, EIF4E2, METTL8, BAK1, MUC5AC, PODNL1, STAT3, PAMR1, ENC1, ELOF1, PPP1R14C, E7EPS1_HUMAN,
ARHGEF16, KAT7, SYVN1, IFT57, PTCD2, ETV1, BRSK2, FOXJ2, ZNF605, AADACL3, OLFM2, NEMP1, EGLN2, UBOX5, ZNF184, PRIP1_HUMAN, SERPING1, RAI1, NEK7, OVOL1, ZSCAN18, PPM1D, ING3, GGCT, CD40,
CSN1S1, SUSD3, TSPYL6, MAGI2, TC2N, FUT3, TRIM48, MGST1, UNC5A, SLCO2A1, YY1, SYCP2L, CALM1, LRBA, PEX12, RAB25, METRNL, SLC11A2, TWIST1, VMAC, ELF2, HLCS, PLEKHM3, MBD4, TSC22D3,
TMEM186, AGRP, AQP5, ZNF780A, PPP4R1, HSPA12B, AIFM3, MVB12B, SCO1, OPN1MW2, CNIH3, OTUB2, CLDN10, AP5M1, SPEM2, FGF21, ZNF597, POLRMT, FAAP100, ASPRV1, APOA1, PPP2R2B, MRPS15, FBXL22, SAA2,
GSX2, LNX2, ZNF655, CNTNAP3, PGGHG, CAPN3, MTPN, ACBD7, IFI30, TWF1, PARP2, PHTF2, SMYD3, CKMT1B, POLR3GL, SEC24B, MT1X, SSMEM1, IFFO1, ZNF77, SRGAP1, CSNK1D, RPL9, OTUD7B, RNASEH2A,
MYLK2, CPZ, TUT1, ASZ1, IFNAR2, TMEM43, KNDC1, OR1Q1, WDR59, CD34, CDH15, MKNK2, IL11RA, EED, A2M, RBFA, TENT2, MXD3, RBMY1J, STOX1, FBXL14, ABCC11, UBE2D3, DSC3, DCPS,
USP7, KLRD1, NOX5, SDK1, CACNA1G, CAMKK2, MMS19, MRPL9, TMC7, LMO4, ICOS, CTSS, CCL2, GPR153, ZNF140, PLEKHG5, IGSF8, KIF12, KRTAP21-1, PPP2R3B, TMEM62, NECAB3, SSR4, FGF1, PUS7L,
METAP1D, ZGRF1, AFG2A, IP6K1, YWHAH-AS1, CPNE6, ABI2, ADIRF, SMTN, IL12B, OXTR, ZFR, CTNNBL1, COPRS, ZNF433, BLOC1S1, METTL24, PRR12, CRIPAK, TRAF3IP2, ZG16, SLITRK6, SVBP, SEC61A2, ANP32A,
CES1, POP1, CLEC10A, UBIAD1, RHEB, TEC, MIP, DSTYK, GSTO2, SEMA4F, PDCD5, CEP70, SLC45A2, ZNF157, PDAP1, ABHD17A, OXCT1, TMEM184C, CYB5D2, CDC37, DOCK2, CENPA, RPS6KA6, GTF2B, ADAMTS17,
TMUB1, STX16, DIRAS3, TCTN2, DEUP1, CHAT, SETBP1, VEPH1, BIVM, METTL14, ESRRB, LLGL1, AFF3, NECTIN2, GFOD1, GAPT, CAVIN2, MEP1A, LIN28A, SNX19, TIMD4, SPIB, CIDEB, RAB3IL1, CTSG,
SCRT1, NEDD4L, FANCB, SLC44A2, PYDC1, WIZ, ATP10D, ZRSR2P1, COQ5, AQP6, MAT2A, HAVCR1, ASPH, CASD1, ARPIN, LIPN, TMEM144, SDHAF1, CITED2, MAT2B, CLN8, NFRKB, FERRY3, RASIP1, NELL2,
OR51E2, DRAM1, TNK1, LARS2, IQGAP1, RNFT1, CACNA1B, STX1B, ZIC2, RAG1, CHRDL1, MTM1, SGCZ, PDIA4, UBL5, SEPTIN11, SPG21, TP53RK, ELMOD1, CCDC14, SNTB2, ATF4, PALD1, LMTK1, REPS2,
GABRD, GLCE, IFT22, LYPLA2, SPRY2, CREB3L1, COMT, YBX3, APOBEC3F, RNF180, TRO, TTC19, OR2Z1, PPFIA2, IL24, DYNC1I1, IFITM3, GCC1, RAPGEF5, NFYB, ELAPOR2, PCYT1B, ZCCHC12, NDUFAF5, OR4M1,
NUDT11, DYNLRB2, NAT16, PNPLA8, G3BP2, GAB2, MTNAP1, MAML2, ARMCX3, CD200R1, YWHAZ, ANKRD7, ACTN1, APIP, RAB28, DDX28, TDP1, SIGIRR, RPS23, ZNF572, DKK3, FASN, USP4, TRIM55, HELZ,
AURKA, CAV3, ZCRB1, NUGGC, DAPK1, BRAT1, EP300, NUDT2, ACAA2, TBC1D23, MFAP3L, FAAP24, MAFB, ACTL7B, DOK2, IRX2-DT, SLIT2, NDST1, RSU1, OCLM, TMEM60, SEM1, TLR1, TMEM52B, UBE2G1,
CYP11B1, TSPAN12, ZNF775, TAOK1, TNS2, GLIS1, MAMSTR, PTBP2, SCARB2, DPPA4, CTR9, ZDHHC4, PRSS55, PRICKLE4, EDC4, ARHGAP12, NOS3, EIF3G, NGFR, ATAD3A, GSTA2, COL1A1, HHATL, NCSTN, TCEAL7,
IL17RB, EMD, FBRSL1, ADAMTS5, SIK1, MT-ATP6, NDUFA13, SLC35B2, SH2B1, CACNA1A, NKX2-2, ZNF185, KLF9, PSMB5, RGL3, STK11, SOX4, EDDM3A, OBSCN, DEFB4B, CLEC3B, URM1, ZNF302, DEFA3, MAP2K7,
PDE6D, FRY, PRPH, LHX4, HERPUD1, UST, TMEM61, LGI1, ENPP6, ZDHHC19, FBXW11, ZNF44, ESRRG, GLYAT, NR0B1, TSR2, TMEM185B, PLXDC2, GNG12, RAD54L, ZCCHC4, ZNF773, PLCB4, BLOC1S3, MRPS28,
CPEB4, PAG1, TRIM7, ZNF682, PLA2G2A, ARHGEF25, CYP27C1, FEZF2, HS6ST1, SLC4A10, IL1A, SEC24A, CDK7, BEST2, RHPN1, DCAF8, NR2C2, CFB, ZMYM6, KCNJ12, NAP1L3, DAP3, C15orf61, EXOSC8, SMOC2,
ST7, PSMA8, TAF15, TRIM13, PRSS3, LHFPL1, PRR27, N4BP1, ZGLP1, STAP1, IQSEC1, PLAAT2, MKNK1, UNC93B1, DEFB118, ACSL6, TXNL4B, UBE3D, KLF1, PLXNA3, RAD54B, LPCAT3, SYT15, MORF4L1, SVIL,
CLTCL1, FOXRED1, CTPS2, UXS1, RNASEH1, HDGF, SCAP, ZNF416, MRPS17, TCEAL5, NAP1L5, HGS, PRRC2B, ATP4A, RNF208, SLC5A1, CNDP2, TRAPPC1, DNAH6, UBAC1, PLEKHM2, TRIM32, OPRPN, SLTM, SLC41A2,
MC2R, ZNF317, POR, SPSB2, NSD2, COQ8A, DLEC1, CLDN7, MAPK10, CLSTN2, NAALADL1, LGALS8, ADIPOR1, TAF1C, MARCHF3, EEF1D, PTGR1, ITM2C, COX7A2L, SH2D6, CAPN1, TSC22D2, CYP4A22, IFT70A, CA9,
SCEL, POLR2G, DESI1, SNX14, ATP2A1, WBP11, TTLL11, SIGLEC15, CACNG2, FAM209A, GBP5, SYNE1, TIAM2, BMP5, CBX1, EXOC3L1, MMP3, GPHA2, SPC25, DNAH1, DNAJB2, TEX12, DNMT3L, KRTAP21-3, STIL,
ITGB1BP1, ARHGEF10, C1GALT1, GLDN, HAGHL, FEZ1, MYOG, PANK4, EFNA5, ZDHHC21, PFDN4, OR2A5, VIL1, NOS2, FARP1, APBB1, COMMD3, MTHFD1L, HSPBAP1, GOLM2, ANK3, CEBPG, CGNL1, LGALS2, BEX4,
MAP1A, REM2, FARS2, ADAMTS1, POGK, RIT1, GNG7, TMEM106A, PITHD1, WNT10B, UBC, ADAM19, TXNDC5, RYBP, PRDM10, ITGB7, KRTAP5-4, KHK, MGRN1, UBASH3B, IRF2BP2, SUPT16H, KSR1, HNF4G, TMPRSS15,
ZNF613, ERBB4, CCNK, XPO6, NLRC5, EIF3L, MYADML2, SHPRH, KREMEN1, USP37, GLI4, BBOF1, POTEE, DIRAS2, CD300LD, LHB, SLC17A8, MED8, ABCB4, HOXA11, ZNF544, RFESD, CA8, E2F6, ZC3H14,
CER1, FHL2, DDX19B, E2F1, SCAND1, HK3, SERPINA5, SPACA5B, NYNRIN, CTIF, RETREG2, EIF4A3, NXPE2, TTC8, PPCDC, GPR37L1, GCNT7, TIMM50, SNRNP25, USP43, OR5P2, FGG, TUBB8, CNTF, MPP2,
NVL, PTPN13, OTUD4, PCNP, NSMCE3, NKX2-8, ZNF611, NECTIN3, MFSD2B, MNDA, OR6X1, MEGF10, SNHG28, ACP4, SPINK8, FJX1, NAPB, INCA1, CYYR1, DDX51, PRL, NMUR1, MVP, KCND1, FUT4,
DUSP16, LSM5, FOXK2, DLL4, FBXO34, IMMT, GUCA1C, PTCH1, LSM10, OIT3, LYZL4, ZNF320, SCRN1, HNRNPUL1, GABRG3, MBL2, PPFIA3, FKBP11, RTCB, DHRS4, SRRM1, ECI1, IPO4, SMARCA2, GFI1B,
DST, LARP1B, WNT2, WDR45B, SLC52A2, STOM, UBB, ITGA2, EXOC4, STXBP3, ABCB1, CXCL14, MOB3C, LPAR2, NEK6, GPER1, JAM2, POLR2H, IL34, NPM1, CCND2, RGS6, BEND5, VCPKMT, OLFM4,
PSMA5, ARHGAP5, NOL9, ARHGAP17, HDAC9, METTL1, ZNF135, UBAP1, OAS2, ART1, PPARG, SOCS5, TP53TG3B, DNAH5, AKAP1, MAP2K4, MAFF, PTAFR, CYP1A2, DLGAP4, DHRS13, SLC25A11, PON3, ZNF593, NOS1AP,
TMEM88, ERFE, NAA50, TBC1D5, PMS1, NSF, KDM1B, SLC35E2B, ORM2, CHIC2, TRIM51, SPNS2, TKTL1, TGDS, TRIM43, MBTPS1, NBEA, ALDH9A1, FASTKD3, CAPN2, EAPP, IGFALS, ZFP36L1, N4BP3, GDF7,
MRPL58, CHMP3, SGPP1, RABEP1, CCN4, GNA14, TNNT2, SERPINB9, ALPP, USP21, H2BC1, SIX2, PGAM1, DLK1, SV2C, IFRD1, SNAI3, TENT4B, MTCH1, CMAS, C1QTNF3, SNX24, FBXO5, RIMS1, HTRA4
